# secondary active transmembrane transporter activity

Organism: Drosophila melanogaster
Source: Gene Ontology annotations
Aspect: molecular function
Evidence codes: IBA biological aspect of ancestor; IEA electronic annotation

Enables the transfer of a solute from one side of a membrane to the other, up its concentration gradient. The transporter binds the solute and undergoes a series of conformational changes. Transport works equally well in either direction and is driven by a chemiosmotic source of energy, not direct ATP coupling. Secondary active transporters include symporters and antiporters.

Genes annotated directly (1):
- MFS18 (Major Facilitator Superfamily Transporter 18): enables, IEA

Genes annotated directly: enables, IBA (8):
- Oatp26F (Organic anion transporting polypeptide 26F)
- Oatp30B (Organic anion transporting polypeptide 30B)
- Oatp33Ea (Organic anion transporting polypeptide 33Ea)
- Oatp33Eb (Organic anion transporting polypeptide 33Eb)
- Oatp58Da (Organic anion transporting polypeptide 58Da)
- Oatp58Db (Organic anion transporting polypeptide 58Db)
- Oatp58Dc (Organic anion transporting polypeptide 58Dc)
- Oatp74D (Organic anion transporting polypeptide 74D)

Further genes annotated to more specific terms (122):
- GC1 (Glutamate Carrier 1)
- VGlut (Vesicular glutamate transporter)
- hrm (hermes)
- Dic3 (Dicarboxylate carrier 3)
- CG15279 (uncharacterized protein)
- CG12061 (uncharacterized protein)
- Ucp4A (Uncoupling protein 4A)
- salt (salty dog)
- Prestin (prestin)
- kcc (kazachoc)
- Ant2 (Adenine nucleotide translocase 2)
- CG14971 (uncharacterized protein)
- Eaat2 (Excitatory amino acid transporter 2)
- aralar1 (aralar1)
- CG14744 (uncharacterized protein)
- SCaMC (Short Calcium-binding Mitochondrial Carrier)
- PXo (P[[i]]-sensitive XPR1 orthologue)
- Nha2 (Na[+]/H[+] hydrogen antiporter 2)
- rumpel (rumpel)
- CG5002 (uncharacterized protein)
- mah (mahogany)
- SerT (Serotonin transporter)
- CG6293 (uncharacterized protein)
- MFS16 (Major Facilitator Superfamily Transporter 16)
- NaPi-T (Na[+]-dependent inorganic phosphate cotransporter)
- Tango9 (Transport and Golgi organization 9)
- CG13794 (uncharacterized protein)
- Calx (Na/Ca-exchange protein)
- CG8850 (uncharacterized protein)
- Dic1 (Dicarboxylate carrier 1)
- CG12376 (uncharacterized protein)
- CG1090 (uncharacterized protein)
- Slc45-1 (Solute carrier family 45 member 1)
- nac (neuronally altered carbohydrate)
- CG13223 (uncharacterized protein)
- CG13793 (uncharacterized protein)
- bumpel (brother of rumpel)
- Mvl (Malvolio)
- Ndae1 (Na[+]-driven anion exchanger 1)
- ine (inebriated)
- CG5348 (uncharacterized protein)
- NKCC (sodium potassium chloride cotransporter)
- Vmat (Vesicular monoamine transporter)
- ClC-c (Chloride channel-c)
- Nhe3 (Na[+]/H[+] hydrogen exchanger 3)
- DAT (Dopamine transporter)
- Letm1 (Leucine zipper and EF-hand containing transmembrane protein 1)
- CG31262 (uncharacterized protein)
- GC2 (Glutamate Carrier 2)
- sesB (stress-sensitive B)
- Nckx30C (Nckx30C)
- Eaat1 (Excitatory amino acid transporter 1)
- CG16700 (uncharacterized protein)
- Nhe2 (Na[+]/H[+] hydrogen exchanger 2)
- frc (fringe connection)
- ChT (Choline transporter)
- CG4991 (uncharacterized protein)
- lovit (loss of visual transmission)
- CG10413 (uncharacterized protein)
- Ae2 (Anion exchanger 2)
- DPCoAC (Dephosphocoenzyme A carrier)
- CG2187 (uncharacterized protein)
- CG8051 (uncharacterized protein)
- prt (portabella)
- Smvt (Sodium-dependent multivitamin transporter)
- Ncc69 (sodium chloride cotransporter 69)
- Mpcp2 (Mitochondrial phosphate carrier protein 2)
- CG7536 (uncharacterized protein)
- CG32669 (uncharacterized protein)
- Gat (GABA transporter)
- CG2076 (uncharacterized protein)
- yin (yin)
- CG13796 (uncharacterized protein)
- Mpcp1 (Mitochondrial phosphate carrier protein 1)
- MFS9 (Major Facilitator Superfamily Transporter 9)
- VGAT (Vesicular GABA Transporter)
- Tpc2 (Thiamine pyrophosphate carrier protein 2)
- foi (fear-of-intimacy)
- sea (scheggia)
- CG33124 (uncharacterized protein)
- Nha1 (Na[+]/H[+] hydrogen antiporter 1)
- CG5687 (uncharacterized protein)
- GlyT (Glycine transporter)
- CNT2 (Concentrative nucleoside transporter 2)
- dmGlut (Dietary and metabolic glutamate transporter)
- CG1698 (uncharacterized protein)
- CNT1 (Concentrative nucleoside transporter 1)
- bdg (bedraggled)
- VAChT (Vesicular acetylcholine transporter)
- CG42322 (uncharacterized protein)
- List (Lithium-inducible SLC6 transporter)
- Zip71B (Zinc/iron regulated transporter-related protein 71B)
- CG7720 (uncharacterized protein)
- Nhe1 (Na[+]/H[+] hydrogen exchanger 1)
- Picot (picot)
- Ntl (Neurotransmitter transporter-like)
- ClC-b (Chloride channel-b)
- CG5989 (uncharacterized protein)
- CG17167 (uncharacterized protein)
- Tpc1 (Thiamine pyrophosphate carrier protein 1)
- CG8195 (uncharacterized protein)
- zyd (zydeco)
- CG31668 (uncharacterized protein)
- CG2901 (uncharacterized protein)
- CG33296 (uncharacterized protein)
- SLC5A11 (Sodium/solute co-transporter-like 5A11)
- CG5281 (uncharacterized protein)
- CG10481 (uncharacterized protein)
- CG14621 (uncharacterized protein)
- CG14743 (uncharacterized protein)
- CG4476 (uncharacterized protein)
- blot (bloated tubules)
- CG43066 (uncharacterized protein)
- CG12773 (uncharacterized protein)
- MCU (Mitochondrial calcium uniporter)
- NAAT1 (Nutrient Amino Acid Transporter 1)
- CG10444 (uncharacterized protein)
- CG31904 (uncharacterized protein)
- NaPi-III (Na[+]-dependent inorganic phosphate cotransporter type III)
- kumpel (kin of rumpel)
- CG10804 (uncharacterized protein)
- CG13795 (uncharacterized protein)

Identifier: GO:0015291
Synonyms: coupled carrier; electrochemical potential-driven transporter activity; porter activity; porters; secondary carrier-type facilitators
Parent terms: is a active transmembrane transporter activity
Child terms with annotated genes: phosphate transmembrane transporter activity (14); tricarboxylate secondary active transmembrane transporter activity (1); proton-dependent oligopeptide secondary active transmembrane transporter activity (1); uniporter activity (2); symporter activity (62); antiporter activity (49); secondary active monocarboxylate transmembrane transporter activity (6)
